GO term: aldehyde dehydrogenase [NAD(P)+] activity
Species: Escherichia coli K-12
Database: Gene Ontology annotations
Description: Catalysis of the reaction: an aldehyde + NAD(P)+ + H2O = an acid + NAD(P)H + H+.
Identifier: GO:0004030
Parent terms: is a oxidoreductase activity, acting on the aldehyde or oxo group of donors, NAD or NADP as acceptor
Child terms with annotated genes: aldehyde dehydrogenase (NAD+) activity (13); aldehyde dehydrogenase (NADP+) activity (4)
Aspect: molecular function
Evidence codes: IDA direct assay; IEA electronic annotation

Genes annotated directly (1):
- puuC (gamma-glutamyl-gamma-aminobutyraldehyde dehydrogenase): enables, IDA PMID:15590624; IDA PMID:18668238; IEA

Genes annotated directly: enables, IEA (4):
- aldA (aldehyde dehydrogenase A)
- aldB (aldehyde dehydrogenase B)
- patD (gamma-aminobutyraldehyde dehydrogenase)
- sad (succinate semialdehyde dehydrogenase (NAD(P)(+)) Sad)

Further genes annotated to more specific terms (8):
- betA (choline dehydrogenase)
- astD (aldehyde dehydrogenase)
- gabD (succinate-semialdehyde dehydrogenase (NADP(+)) GabD)
- betB (betaine aldehyde dehydrogenase)
- putA (fused DNA-binding transcriptional repressor/proline dehydrogenase/1-pyrroline-5-carboxylate dehydrogenase PutA)
- feaB (phenylacetaldehyde dehydrogenase)
- yeeZ (putative epimerase YeeZ)
- eutE (acetaldehyde dehydrogenase (acetylating) EutE)
